Gene list: small testis
Species: Mus musculus (genes given as human orthologs)
Database: Harmonizome dataset MPO Gene-Phenotype Associations
Description: Reduced volume of the testicle (the male gonad). (Human Phenotype Ontology, HP_0008734)
Link: http://www.informatics.jax.org/searches/Phat.cgi?id=MP:0001147
Set type: phenotype
Association: gene-phenotype associations from phenotyping studies of knockout mice
Measurement: association by various assays depending on phenotype

Genes (364):
CCND2, PTP4A2, STRBP, CLDN11, ADRA1B, DYNLT2, SLC26A4, RLN1, HMGA2, MAP2, VPS54, PTTG1, EHD1, SIRT1, ASZ1, CBX3, TBPL1, CNOT7, CLCN2, HMGA1, PRDM1, UBB, RAD21L1, CREM, SGO2,
AKAP9, TKT, TGFB2, DEDD, UBE2B, MLH1, CKS2, GHR, YBX3, TINF2, CTCFL, SLC19A2, OVOL1, KISS1, DDX25, TPST2, CNBD2, TAF4B, HMOX1, RAD18, DRD2, NOS1, MAP7, XPA, FANCA,
TEX15, CCNB1IP1, GAL3ST1, PANK2, DNAJA1, ADIPOR2, AHR, CCNE2, STC2, KITLG, TDRD6, RNF17, HSF2, ZBTB16, ZFP42, RNF168, CDKN2C, TDRD1, FHL5, CADM1, YBX2, MEIOB, FANCC, NCOA1, ZNF384,
GPRC6A, PEPD, GTF2I, FYN, PEX7, SYCP2, DHH, RXFP2, CRISP1, ARL4A, PSMC3IP, ZNF274, GAL, KLHL10, STX2, GTF2A1, TDRD9, PPM1D, EWSR1, PLEKHA1, PTH2, ELOVL2, EBF2, HPRT1, BRCA2,
MCM8, LAMA2, MLH3, BCL2L2, ING2, GBA2, BMP4, GGT1, STUB1, KL, DMRTC2, FANCM, MAEL, BRCA1, CLPP, HSPA2, CPEB1, REC8, RXFP1, NXF2, MAD2L2, BUB1, DMC1, MSH5, CTSV,
TASP1, KATNB1, HIP1, SIAH1, SLC4A2, PIWIL2, DPY19L2, ENO4, TP53, PLD6, SLX4, PUM1, PARL, NCOA2, SLC12A2, NHLH2, RNF8, MCM9, NR2C2, AGO4, BCL2L1, NR0B2, PTDSS2, FANCL, LIPE,
UTP14C, BGLAP, NDC1, HDAC2, KIF18A, PIWIL1, TEX14, FNDC3A, ROR2, DND1, EIF4G3, RAD51C, PEG3, RANBP9, SOHLH1, GJA1, UBR2, TBC1D20, ACVR2A, USP1, SPATA22, PUM2, CAMK4, PSAP, INHBA,
UBE3A, ETV5, POLG, JAM3, PAX8, MAN2A2, OTX1, PCYT1B, NEK1, GNRH1, PIWIL4, NPEPPS, ASPM, TRIP13, MORC1, NR0B1, KDM3A, PCSK1, TERT, NPPC, CYP26B1, LOC101929327, EGR1, SGPL1, GTSF1,
H2AX, PICK1, BCO2, PPP1CC, CDKN2A, ESR1, SULT1E1, SPO11, DAZAP1, SH2D3C, CCNA1, MSH4, HOXA10, E2F1, TIAL1, VGF, TDRD5, ATN1, DDX4, AGTPBP1, SOX3, CYP11A1, SNORD50A, PRDX4, MEI1,
PATZ1, DMRT1, INSL3, TDRKH, EIF2S2, TNF, SYCE1, ARX, MCPH1, SNAI2, FXR1, TMF1, CDK4, SAFB, NR5A1, PIN1, FOXP3, FKBP6, INSL6, WWOX, CYP19A1, PAPOLB, NKD1, MARK2, KIT,
PSIP1, SPAG16, CIB1, BMAL1, LMNA, DAZ2, RABL2A, FGF9, MYBL1, CDK2, LHCGR, SYCP1, FSHR, OCA2, SUN1, RAD23B, OTX2, BAX, ALKBH1, ATM, NKX2-1, AR, LEP, HTR1B, EGR4,
KATNAL1, TAF7L, SYCP3, PHF13, SNORD50B, SBF1, LRAT, PLK4, LIMK2, HORMAD2, GNRHR, NANOS3, HORMAD1, ZNF148, HFM1, FOXC1, LMTK2, KISS1R, PAFAH1B2, VRK1, HSD17B4, SLC25A31, SPINK2, EPB41L2, DNMT3L,
MEI4, HOXA11, TERC, ACOX1, ATAT1, HSP90AA1, CHTF18, PAFAH1B1, WT1, SIX5, SNRPE, EHD4, FSHB, NANOS2, CDKN2D, DHCR24, PDPK1, ARID5B, GOLGA3, LHB, CCDC169-SOHLH2, PORCN, PRDM9, SPMAP2, SYCE3,
HSPA4, SH2B1, SMC1B, M1AP, MOV10L1, TDRD7, MNS1, PMS2, ALKBH5, CGA, FANCG, SYCE2, SOX8, JMJD1C, CENPB, CUL4A, AFF4, MDC1, FANCD2, SP4, PROKR2, HELQ, NPHP1, WDR48, BMP8B,
SEPTIN12, SMAD1, IP6K1, ATR, EXO1, FUS, ZGLP1, BOLL, ZC3HC1, SOX2, LHX3, PFDN5, FADS2, AGPS
